Serotonin transporter (SERT)
Therapeutic Target Database, successful target

Gene: SLC6A4
Synonyms: Solute carrier family 6 member 4; HTT; 5HTT; 5HT transporter
Class: Neurotransmitter:sodium symporter
Function: Plays a key role in mediating regulation of the availability of serotonin to other receptors of serotonergic systems. Terminates the action of serotonin and recycles it in a sodium-dependent manner. Serotonin transporter whose primary function in the central nervous system involves the regulation of serotonergic signaling via transport of serotonin molecules from the synaptic cleft back into the pre-synaptic terminal for re-utilization.

Drugs by highest clinical status
Approved: Fluvoxamine (inhibitor); Vortioxetine (inhibitor); Nortriptyline (modulator); Chlorphentermine Hydrochloride (modulator); Tianeptine (inhibitor); Paroxetine (modulator); Escitalopram (inhibitor); Sertraline (inhibitor); Luvox (modulator); Desvenlafaxine (modulator); Fluoxetine (modulator); Citalopram (modulator); Clomipramine (inhibitor); Dextromethorphan Polistirex (modulator); Trazodone (modulator); Duloxetine (inhibitor); Levomilnacipran (modulator); Sibutramine (modulator); Amfepramone (inhibitor); Venlafaxine (inhibitor); Bupropion (inhibitor); Vilazodone (modulator); Amitriptyline (inhibitor); Cocaine (inhibitor); Acetaminophen (inhibitor); Dasotraline (inhibitor)
Phase 3: Bicifadine (modulator); LITOXETINE (modulator); AVP-786 (modulator); Amitifadine (inhibitor); ITI-007 (antagonist)
Phase 2: Brasofensine (modulator); DA-8031 (inhibitor); TD-9855 (modulator); CLR-3001 (inhibitor); Lu-AA34893 (modulator); NS 2359 (inhibitor); MIN-117 (inhibitor)
Phase 1: AD-337 (modulator); BGC-20-1259 (modulator); SEP-228432 (inhibitor); BL-1021 (modulator); GSK-1360707 (inhibitor)
Patented: Citalopram derivative 1 (inhibitor); PMID29334795-Compound-61; Piperidine derivative 1
Withdrawn from market: ZIMELIDINE (inhibitor); Dexfenfluramine (inhibitor)
Discontinued in Phase 2: YM-992 (inhibitor); R-sibutramine metabolite (modulator); OxycoDex (inhibitor); DOV-216303 (inhibitor); SPD-473 (inhibitor); NS-2389 (modulator)
Discontinued in Phase 1: RG-7166 (inhibitor); NSD-644 (activator)
Terminated: MOXIFETIN HYDROGEN MALEATE; 6-nitroquipazine (inhibitor); Irindalone (inhibitor); HydrocoDex (modulator); A-80426 (inhibitor)
Investigative: 2-N,N-Dimethylamino-1-(4-methylthiophenyl)propane (inhibitor); 2-Amino-1-(4-methylthiophenyl)butane (inhibitor); 3-(1H-indol-3-yl)-N,N-dimethylpropan-1-amine (inhibitor); TEFLUDAZINE (inhibitor); 4-Iodo-6-nitro-2-piperazin-1-yl-quinoline (inhibitor); 6-Iodo-2-piperazin-1-yl-quinoline (inhibitor); 4-Bromo-6-nitro-2-piperazin-1-yl-quinoline (inhibitor); 2-Amino-1-(4-ethylthiophenyl)propane (inhibitor); 2-N-(n-Propyl)amino-1-(4-methylthiophenyl)butane (inhibitor); 6-Bromo-2-piperazin-1-yl-quinoline (inhibitor); 3-Bromo-6-nitro-2-piperazin-1-yl-quinoline (inhibitor); 2-Amino-1-(4-ethylthiophenyl)butane (inhibitor); 2-N-Hydroxyamino-1-(4-methylthiophenyl)propane (inhibitor); 3-(2-phenyl-2-(piperazin-1-yl)ethyl)benzamide (inhibitor); 1-(4-Benzylsulfanyl-phenyl)-propylamine (inhibitor); 2-N-Hydroxyamino-1-(4-methylthiophenyl)butane (inhibitor); 4-(2-((dimethylamino)methyl)phenoxy)benzonitrile (inhibitor); 2-N-Ethylamino-1-(4-ethylthiophenyl)butane (inhibitor); 2-Naphthalen-2-ylmethyl-4,5-dihydro-1H-imidazole (inhibitor); 2-N-Propargylamino-1-(4-methylthiophenyl)propane (inhibitor); 2-N-Hydroxyamino-1-(4-ethylthiophenyl)propane (inhibitor); 2-(3-Methyl-piperazin-1-yl)-6-nitro-quinoline (inhibitor); 3-(3-aminocyclopentyl)-1H-indole-5-carbonitrile (inhibitor); 2-N-Ethylamino-1-(4-ethylthiophenyl)propane (inhibitor); 2-N-Propargylamino-1-(4-methylthiophenyl)butane (inhibitor); 4-Allyl-6-nitro-2-piperazin-1-yl-quinoline (inhibitor); 2-N-Ethylamino-1-(4-methylthiophenyl)butane (inhibitor); 1-(1-phenyl-2-(pyridin-4-yl)ethyl)piperazine (inhibitor); 4-Benzyl-6-nitro-2-piperazin-1-yl-quinoline (inhibitor); 6,8-Dinitro-2-piperazin-1-yl-quinoline (inhibitor); 1-Methyl-2-(4-phenylsulfanyl-phenyl)-ethylamine (inhibitor); 6,6-dimethyl-1-phenyl-3-aza-bicyclo[3.1.0]hexane (inhibitor); Cyclopentyl-(3,4-dichloro-phenyl)-acetonitrile (inhibitor); 1-(2-(naphthalen-2-yl)-1-phenylethyl)piperazine (inhibitor); 6-Chloro-2-piperazin-1-yl-quinoline (inhibitor); 2-N-Methylamino-1-(4-methylthiophenyl)butane (inhibitor); 1-fluoro-5-phenyl-3-aza-bicyclo[3.1.0]hexane (inhibitor); CX-1001 (binder); 2-N-Cyclopropylamino-1-(4-methylthiophenyl)butane (inhibitor); 4-Furan-2-yl-6-nitro-2-piperazin-1-yl-quinoline (inhibitor); 1-(2-(naphthalen-1-yl)-1-phenylethyl)piperazine (inhibitor); Cyclohexyl-(3,4-dichloro-phenyl)-acetonitrile (inhibitor); 1-Methyl-4-p-tolyl-piperidine-4-carbonitrile (inhibitor); N*1*-(6-Nitro-quinolin-2-yl)-ethane-1,2-diamine (inhibitor); 2-N-Allylamino-1-(4-methylthiophenyl)propan (inhibitor); 4-Chloro-6-nitro-2-piperazin-1-yl-quinoline (inhibitor); 2-N-Hydroxyamino-1-(4-ethylthiophenyl)butane (inhibitor); 2-N-Methylamino-1-(4-ethylthiophenyl)propane (inhibitor); 2-N-Ethylamino-1-(4-methylthiophenyl)propane (inhibitor); 2-N-Methylamino-1-(4-methylthiophenyl)propane (inhibitor); 2-N-(Isopropyl)amino-1-(4-methylthiophenyl)butane (inhibitor); 2-[1,4]Diazepan-1-yl-6-nitro-quinoline (inhibitor); 2-N-Methoxyamino-1-(4-methylthiophenyl)propane (inhibitor); 1-(1,3-diphenylpropyl)piperazine (inhibitor); 6-Nitro-2-piperazin-1-yl-4-vinyl-quinoline (inhibitor); 6-Nitro-4-phenyl-2-piperazin-1-yl-quinoline (inhibitor); N-cyclobutyl-N-(piperidin-4-yl)-2-naphthamide (inhibitor); 1-(1-phenyl-2-(pyridin-2-yl)ethyl)piperazine (inhibitor); 1-(2-(naphthalen-2-yl)ethyl)piperazine (inhibitor); (2S,3S)-iodoreboxetine (inhibitor)
Investigative: 1-benzylpiperidine hydrochloride (inhibitor); 1-(1,2-diphenylethyl)piperazine (inhibitor); (R)-6-(pyrrolidin-3-ylmethoxy)-2-naphthonitrile (inhibitor); (2R,3R)-iodoreboxetine (inhibitor); ((3R,4R)-4-(o-tolyloxy)chroman-3-yl)methanamine (inhibitor); 1-(naphthalen-2-yl)-3-aza-bicyclo[3.1.0]hexane (inhibitor); WIN-35065 (inhibitor); 1-(benzofuran-2-yl)-3-aza-bicyclo[3.1.0]hexane (inhibitor); 2-(2-phenyl-2-(piperazin-1-yl)ethyl)benzonitrile (inhibitor); 1-(2-(2-bromophenyl)-1-phenylethyl)piperazine (inhibitor); Erythro-3,4-dichloromethylphenidate hydrochloride (inhibitor); 3-(4-Trifluoromethylphenyl)-2-nortropene (inhibitor); norzotepine (inhibitor); (cis)-1,6-diphenyl-3-aza-bicyclo[3.1.0]hexane (inhibitor); 3-(1H-indol-1-yl)-N-methyl-3-phenylpropan-1-amine (inhibitor); 3-Phenyl-2-nortropene (inhibitor); 1-(2-(3-methoxyphenyl)-1-phenylethyl)piperazine (inhibitor); KF-A5 (inhibitor); S33005 (inhibitor); KF-A6 (inhibitor); Isobutyl-(4-methyl-benzyl)-piperidin-4-yl-amine (inhibitor); 3-(2-phenyl-2-(piperazin-1-yl)ethyl)benzonitrile (inhibitor); (2R,3S)-2-[(3-Iodophenoxy)phenylmethyl]morpholine (inhibitor); 10R-hydroxylobelane (inhibitor); 1-phenyl-3-aza-bicyclo[3.1.0]hexane (inhibitor); 1-(1-phenyl-2-o-tolylethyl)piperazine (inhibitor); N-(piperidin-4-yl)-N-propyl-2-naphthamide (inhibitor); JNJ-28583867 (inhibitor); 3-(3,4-dichlorophenyl)-2-nortropene (inhibitor); 8R-hydroxylobel-9-ene (inhibitor); N-benzyl-N-isobutylpiperidin-4-amine (inhibitor); (2R,3S)-2-[(4-Iodophenoxy)phenylmethyl]morpholine (inhibitor); (2R,3S)-2-[(2-Iodophenoxy)phenylmethyl]morpholine (inhibitor); 1-(2-(2-ethylphenyl)-1-phenylethyl)piperazine (inhibitor); 1-(2-(3-chlorophenyl)-1-phenylethyl)piperazine (inhibitor); 8S-hydroxylobelane (inhibitor); 10R-hydroxylobel-7-ene (inhibitor); (S)-NORDULOXETINE (inhibitor); 1-Biphenyl-4-yl-3-aza-bicyclo[3.1.0]hexane (inhibitor); (S)-6-(pyrrolidin-3-ylmethoxy)-2-naphthonitrile (inhibitor); 10S-hydroxylobelane (inhibitor); 6-(3-aza-bicyclo[3.1.0]hexan-1-yl)quinoline (inhibitor); (R)-N-isopropyl-N-(pyrrolidin-3-yl)-2-naphthamide (inhibitor); COCAINE.HCL (inhibitor); MDL-28618 (inhibitor); Threo-3,4-dichlororitalinol hydrochloride (inhibitor); 3-alpha-Phenylmethoxy-3-beta-phenyl-nortropane (inhibitor); N-(2-oxazolemethyl)milnacipran (inhibitor); 2-(Aminomethyl)-5-(1'-naphthethyl)tetrahydrofuran (inhibitor); 10S-hydroxylobel-7-ene (inhibitor); Threo-1-aza-5-phenyl[4.4.0]decane hydrochloride (inhibitor); 1-(thiophen-2-yl)-3-aza-bicyclo[3.1.0]hexane (inhibitor); 3-(4-Fluorophenyl)-2-nortropene (inhibitor); N,N-dimethyl(2-phenoxyphenyl)methanamine (inhibitor); (S)-N-isobutyl-N-(pyrrolidin-3-yl)-2-naphthamide (inhibitor); 3-(4-Chlorophenyl)-2-nortropene (inhibitor); 8R-hydroxylobelane (inhibitor); 8S-hydroxylobel-9-ene (inhibitor); 1-(2-(2-ethoxyphenyl)-1-phenylethyl)piperazine (inhibitor); 3-(piperidin-4-yl)-2-(o-tolyloxy)pyridine (inhibitor)
Investigative: 2-(N-tert-Butylamino)-3',4'-dichloropropiophenone (inhibitor); D-257C (inhibitor); 6-(piperidin-4-ylmethoxy)-2-naphthonitrile (inhibitor); (R)-Norfluoxetine (inhibitor); PYROVALERONE (inhibitor); METHYLENEDIOXYAMPHETAMINE (inhibitor); 3-p-Tolyl-8-aza-bicyclo[3.2.1]octane (inhibitor); NISOXETINE (inhibitor); 2-Aminomethyl-5-(p-t-butylphenyl)tetrahydrofuran (inhibitor); 1-(3-chlorophenyl)-2-(piperidin-1-yl)propan-1-one (inhibitor); 1S,2R-milnacipran (inhibitor); 2-Aminomethyl-5-(p-bromophenyl)tetrahydrofuran (inhibitor); 1-(2-methylphenyl)-2-pyrrolidin-1-yl-pentan-1-one (inhibitor); D-254C (inhibitor); 2-(tert-Butylamino)-3',4'-dichlorobutyrophenone (inhibitor); 1-(2-(2-methoxyphenyl)-1-phenylethyl)piperazine (inhibitor); (R)-DULOXETINE (inhibitor); Para-chloroamphetamine (inhibitor); PF-18298 (inhibitor); [3-(3,4-Dichloro-phenyl)-indan-1-yl]-methyl-amine (inhibitor); 1-(4-nitrophenyl)-2-pyrrolidin-1-yl-pentan-1-one (inhibitor); 4-(2-(4-fluorophenoxy)-4-methylphenyl)piperidine (inhibitor); Biphenyl-2-ylmethyl-(S)-pyrrolidin-3-yl-amine (inhibitor); 4-(1H-indol-3-yl)-N,N-dimethylcyclohex-3-enamine (inhibitor); 1-(2-(2-fluorobenzyloxy)phenyl)piperazine (inhibitor); 8-Methyl-3-p-tolyl-8-aza-bicyclo[3.2.1]octane (inhibitor); 2-(N-Cyclopropylamino)-3-chloropropiophenone (inhibitor); 1-(3-methylphenyl)-2-pyrrolidin-1-yl-pentan-1-one (inhibitor); (S)-Norfluoxetine (inhibitor); D-257A (inhibitor); 2-(Aminomethyl)-5-(2'-naphthyl)tetrahydrofuran (inhibitor); 1-(3,4-Dichloro-phenyl)-3-methylamino-indan-5-ol (inhibitor); 2-(tert-Butylamino)-3',4'-dichloropentanophenone (inhibitor); WIN-35066-2 (inhibitor); (R)-2-(2-phenyl-2-(piperazin-1-yl)ethyl)phenol (inhibitor); 1-(1-(2-FLUOROPHENYL)-2-(2-(TRIFLUOROMETHOXY)PHENYL)ETHYL)PIPERAZINE (ENANTIOMERIC MIX) (inhibitor); 4-(2-((3-fluorophenoxy)methyl)phenyl)piperidine (inhibitor); 1-(4-bromophenyl)-2-(tert-butylamino)propan-1-one (inhibitor); 1-(4-bromophenyl)-2-pyrrolidin-1-yl-pentan-1-one (inhibitor); 2-Aminomethyl-5-(p-methoxyphenyl)tetrahydrofuran (inhibitor); 1-(3,4-Dichloro-phenyl)-3-diethylamino-indan-5-ol (inhibitor); 2-(2'-Aminoethyl)-5-benzyltetrahydrofuran (inhibitor); 2-(2-fluorophenoxy)-3-(piperidin-4-yl)pyridine (inhibitor); 2-(Aminomethyl)-5-phenethyltetrahydrofuran (inhibitor); 1-(1,4-diphenylbutan-2-yl)piperazine (inhibitor); D-211B (inhibitor); 2-Aminomethyl-5-(phenyl)tetrahydrofuran (inhibitor); 1-(2-(3-fluorophenoxy)phenyl)piperazine (inhibitor); [3H]WIN35428 (inhibitor); 1-(4-iodophenyl)-2-pyrrolidin-1-yl-pentan-1-one (inhibitor); 1-(3-iodophenyl)-2-pyrrolidin-1-yl-pentan-1-one (inhibitor); 4-(2-(3-fluorophenoxy)-4-methylphenyl)piperidine (inhibitor); 2-(tert-butylamino)-1-(3-chlorophenyl)butan-1-one (inhibitor); 2-Aminomethyl-5-(p-chlorophenyl)tetrahydrofuran (inhibitor); 1-(2-(6-fluoronaphthalen-2-yl)ethyl)piperazine (inhibitor); D-211A (inhibitor); (+/-)-3-((naphthalen-2-yloxy)methyl)pyrrolidine (inhibitor); 3-(2-phenyl-2-(piperazin-1-yl)ethyl)phenol (inhibitor); 4-(2-(phenoxymethyl)phenyl)piperidine (inhibitor); D-166A (inhibitor)
Investigative: Trans-3-(o-tolyloxy)-2,3-dihydro-1H-inden-1-amine (inhibitor); R-NORDULOXETINE (inhibitor); 1-naphthalen-2-yl-2-pyrrolidin-1-yl-pentan-1-one (inhibitor); 2-(Aminomethyl)-5-(1'-naphthyl)tetrahydrofuran (inhibitor); 1-(2-((3-fluorophenoxy)methyl)phenyl)piperazine (inhibitor); RTI-219 (inhibitor); 1-(2-(2-chlorophenyl)-1-phenylethyl)piperazine (inhibitor); 2-(N-Cyclopentylamino)-3'-methoxypropiophenone (inhibitor); 1-(2-(benzyloxy)phenyl)piperazine (inhibitor); 4-(2-(3-chlorophenoxy)phenyl)piperidine (inhibitor); 1-(2-phenoxyphenyl)piperazine (inhibitor); 4-(2-phenoxyphenyl)piperidine (inhibitor); 1-(1-phenyl-2-(2-propoxyphenyl)ethyl)piperazine (inhibitor); 4-((naphthalen-2-yloxy)methyl)piperidine (inhibitor); (R)-N-isobutyl-N-(pyrrolidin-3-yl)-2-naphthamide (inhibitor); 4-(2-fluoro-6-(4-fluorophenoxy)phenyl)piperidine (inhibitor); 4-(2-(benzyloxy)phenyl)piperidine (inhibitor); 4-(2-fluoro-6-(3-fluorophenoxy)phenyl)piperidine (inhibitor); 4-(2-(2-fluorobenzyloxy)phenyl)piperidine (inhibitor); 4-(2-(4-fluorophenoxy)phenyl)piperidine (inhibitor); 4-(2-(2-fluoro-5-methylphenoxy)phenyl)piperidine (inhibitor); 4-(2-(benzyloxy)-3-fluorophenyl)piperidine (inhibitor); 1-(1-(4-FLUOROPHENYL)-2-(2-(TRIFLUOROMETHOXY)PHENYL)ETHYL)PIPERAZINE (ENANTIOMERIC MIX) (inhibitor); 4-(2-(benzyloxy)-6-fluorophenyl)piperidine (inhibitor); 2-Amino-1-(4-methylthiophenyl)propane (inhibitor); 1-(2-(2-(DIFLUOROMETHOXY)PHENYL)-1-PHENYLETHYL)PIPERAZINE (ENANTIOMERIC MIX) (inhibitor); 4-(3-fluoro-2-phenoxyphenyl)piperidine (inhibitor); 2-phenoxy-3-(piperidin-4-yl)pyridine (inhibitor); O-DESMETHYL TRAMADOL (inhibitor); (S)-3-(naphthalen-2-ylmethoxy)pyrrolidine (inhibitor); 4-(2-fluoro-6-phenoxyphenyl)piperidine (inhibitor); 3alpha-(bis-chloro-phenylmethoxy)tropane (inhibitor); 2-(2-chlorophenoxy)-3-(piperidin-4-yl)pyridine (inhibitor); 4-(2-(3-fluorophenoxy)phenyl)piperidine (inhibitor); 2-(2-methoxyphenoxy)-3-(piperidin-4-yl)pyridine (inhibitor); 1-(2-(4-fluorophenoxy)phenyl)piperazine (inhibitor); 4-(2-(4-fluorobenzyloxy)phenyl)piperidine (inhibitor); 1-(2-(phenoxymethyl)phenyl)piperazine (inhibitor); PF-526014 (inhibitor); 4-(2-fluoro-6-(2-fluorophenoxy)phenyl)piperidine (inhibitor); (R)-3-(naphthalen-2-ylmethoxy)pyrrolidine (inhibitor); Difluorobenztropine (inhibitor); 7-(piperidin-4-ylmethoxy)-2-naphthonitrile (inhibitor); S-34324 (inhibitor); PF-3409409 (inhibitor); QUIPAZINE (inhibitor); METHYLENEDIOXYMETHAMPHETAMINE (inhibitor); MMDA (modulator); Beta-methoxyamphetamine (inhibitor); R-226161 (inhibitor); (+/-)-nantenine (inhibitor); 4-(4-butylpiperidin-1-yl)-1-o-tolylbutan-1-one (inhibitor)
